Organism: Mus musculus
Source: miEAA, GO Annotations indirect mature

microRNAs (19):
mmu-miR-669c-3p mmu-miR-466q mmu-miR-466m-3p mmu-miR-301b-3p mmu-miR-329-3p mmu-miR-467f mmu-miR-495-3p mmu-miR-466f-3p mmu-miR-362-3p mmu-miR-466o-3p mmu-miR-709 mmu-miR-344-3p mmu-miR-205-5p mmu-miR-1192 mmu-miR-15a-5p mmu-miR-155-5p mmu-miR-181a-5p mmu-miR-669f-3p mmu-miR-362-5p

microRNA set: negative regulation of neuron maturation (GO:0014043)
